cellular response to insulin stimulus (GO:0032869)
Caenorhabditis elegans, WormEnrichr library GO Biological Process AutoRIF Predicted zscore

Set type: genes predicted for the term from their co-expression with genes already linked to it

Genes (200):
fbxa-222, cha-1, npr-43, cpna-5, npr-2, B0361.4, dgk-5, nlp-8, amt-3, lgc-46, madd-4, unc-64, F21D12.3, cab-1, lgc-57, tpa-1, dmsr-5, nhr-157, mgl-2, aex-3, tba-5, eat-4, tom-1, cwp-5, glc-3,
npr-7, kin-1, fbxa-152, nhr-6, ssr-2, rbf-1, dmsr-6, nep-21, D1005.6, ubc-21, ida-1, zig-5, unc-41, twk-17, T13A10.2, nssp-32, daf-5, cpna-4, ubc-17, amt-2, srsy-2, glb-25, pll-1, nanp-1, frm-8,
frpr-18, egl-47, ZK265.7, cest-19, gpcp-1, W05H12.1, egl-3, ccb-1, ZC581.9, glb-24, trp-2, T28D6.5, H10E21.5, C03B1.6, irk-1, unc-17, trp-1, nssp-61, ZK721.3, gpa-7, unc-31, unc-10, ceh-24, gbb-2, F54C9.7,
mfsd-6, npr-15, C35E7.6, lgc-41, sta-1, unc-79, arrd-6, xbx-5, srx-45, crf-1, ZC404.1, unc-80, unc-103, acr-19, Y54G2A.26, kcnl-2, dop-5, jip-1, unc-18, prhg-1, rimb-1, mgl-3, F28E10.1, pghm-1, VM106R.1,
cat-1, gcy-15, F19C6.3, gar-2, egl-21, nep-11, cfi-1, irld-2, dmsr-8, npr-3, egl-2, dgk-3, syd-1, R10F2.5, sprr-1, gar-1, glr-3, pde-1, gpa-3, F02A9.1, arrd-17, twk-2, flp-1, clh-2, aexr-3,
ncx-4, npr-18, unc-7, dmsr-3, F54G2.1, marc-5, unc-1, trk-1, egl-8, mpz-1, npr-10, lin-14, cdka-1, seb-3, lgc-56, tax-6, olrn-1, lgc-39, pde-3, nrsn-1, kcnl-1, cho-1, glb-23, cpx-2, sul-2,
F20A1.4, abts-3, ptl-1, qui-1, jnk-1, nrx-1, snt-3, unc-13, npr-16, unc-104, sue-1, fmil-1, cah-6, ckr-1, gbb-1, kvs-3, unc-9, ilcr-1, daf-37, ndrr-2, rgs-6, C03H5.6, F32B5.7, tbc-16, ckr-2,
bug-1, dop-6, K09E9.4, tbc-8, dop-1, nlp-13, DH11.5, gopc-1, drn-1, unc-58, unc-2, sipa-1, F14B6.2, dgk-1, F10E7.9, cal-4, cmk-1, H01G02.3, nep-26, rab-3, nssp-70, K09H11.6, tyra-3, nlp-18, T12A7.2
